Organism: Homo sapiens
Source: Enrichr library Rare Diseases AutoRIF ARCHS4 Predictions
Set type: genes associated with a disease
Resource: https://amp.pharm.mssm.edu/geneshot/

Genes (200):
KRT20, TCF3, CDX1, SLC27A4, DCAF15, SH3GLB2, PPP1R16A, MLEC, HCFC1, IYD, SMG5, LONP1, MYO15B, UBTF, SLC9A3, EEF1G, BAG6, DNM2, INF2, PRRC2A, SYMPK, NEURL4, TMEM94, C16orf89, TRIM28,
LRP5, NR2F6, GIPC1, CLUH, ATAD3A, ENTPD6, GTF3C1, KHSRP, RUSF1, LRFN4, ACADVL, PSMD3, SLC4A2, TSPAN8, SDCBP2, HSD11B2, STRN4, SCAF1, SMOC2, SREBF2, APH1A, HDGF, ILF3, SCNN1A, ATN1,
TAF1C, BTBD2, CLCA4, SLC25A29, NHSL3, CLDN7, GOLM1, PAX8, MICALL2, SCRIB, GPA33, ST6GALNAC1, PTBP1, RABL6, ENGASE, NCOR2, CAPN5, INTS1, LGALS4, VARS1, RECQL4, INPP5J, PTPRU, ABL1, MAZ,
MUC13, HNRNPL, CMTM4, CPSF1, REPIN1, PLCB3, SLC26A3, AHCYL2, ARFGAP1, SBF1, PRR15, MFSD12, USP19, TMEM129, GPR15LG, MYO1D, EPCAM, DAB2IP, PRKCSH, HIRA, SF3A2, GRAMD4, RTEL1, GANAB, NELFB,
CDX2, TMEM54, SLC26A4, EIF4H, SLC38A10, RTEL1-TNFRSF6B, JUP, KDM5C, ZNF768, CTD-2182N23.1, RNF40, MLXIP, CEP170B, ZC3H7B, LYPD8, PPP6R1, B3GNT3, MYH14, ATXN2L, MS4A12, BLTP2, FXYD3, MGAT4B, EEF2, MISP,
ST14, ARHGEF16, ESRRA, USP5, PTOV1, CHD4, MMP15, UPF1, REXO1, TAOK2, AP3D1, LZTR1, TPO, PRR12, ZNF664, PTPA, CDH17, GCN1, CSNK1D, GNA11, ARHGEF5, LRRC59, TNRC18, FOXE1, DUS1L,
TRIM31, TRAF7, EIF3C, MOGS, FBXL19, KAT2A, COL9A3, U2AF2, PRR15L, MC1R, BCAR1, CIC, CAMSAP3, ANAPC2, LSR, CLCN7, EIF3B, TMEM259, MAST2, SACK1E, CHERP, POLRMT, PKD1P1, PRPF19, HIP1R,
SLC26A7, TSHR, UBA1, NXPE4, MST1R, FAM3D, PPP6R2, ITM2C, MTA1, CAPN15, FCGBP, SNRNP70, KIF12, PRSS8, IHH, IGHA2, FUT3, ACAP3, RHOT2, TJP3, CES3, INPPL1, ATP1A1, TSC2, HMG20B

Gene list: Ovarian remnant syndrome
